Organism: Rattus norvegicus
Source: Rat Genome Database disease ontology annotations
Evidence codes: ISO sequence orthology

Genes annotated directly (1):
- Bcat2 (branched chain amino acid transaminase 2): ISO from OMIM; ISO from ClinVar PMID:25741868

Disease: hypervalinemia and hyperleucine-isoleucinemia
An amino acid metabolic characterized by highly elevated plasma valine and leucine concentrations that has material basis in compound heterozygous mutation in the BCAT2 gene on chromosome 19q13.
Identifier: DOID:0060950
Synonyms: BCAT2-RELATED CONDITION; branched-chain aminotransferase 2 deficiency; BRANCHED-CHAIN AMINOTRANSFERASE DEFICIENCY; HVLI
Parent terms: is a autosomal recessive disease; is a Valinemia
